Organism: Mus musculus
Source: Enrichr
Each entry lists genes associated with a phenotype.

Zap70, Fas, Ids, Il6st, Plat, Prg4, Mmp9 (Joint Swelling MP:0002936)
Wwtr1, Invs, Nphp1, Gpc3, Sdccag8, Ptgs2 (Kidney Corticomedullary Cyst MP:0011308)
Ace, Nfat5, Slc12a1, Fstl1, Crim1, REN, Agt, Aqp2 (Kidney Papillary Atrophy MP:0011304)
Tfap2b, Slc14a2, Ptgis, Cxcr4, Pecam1, Ccn3 (Kidney Vascular Congestion MP:0000532)
Crebbp, Dlx5, Sh3pxd2b, Itgb1bp1, Dnmt3b, Ibsp, Msx1, Runx2 (Large Anterior Fontanelle MP:0000085)
Tgfb2, Thra, Rps6ka3, Ctsk, Sik3, Atf4 (Large Fontanelles MP:0030388)
Ccdc39, Dnah5, Lefty2, Dnah11, Invs, Lefty1, Tbc1d32, Rpgrip1l (Left Atrial Isomerism MP:0008461)
Lefty2, Dnah11, Invs, Lefty1, Ccdc40, Cfc1 (Left-Sided Isomerism MP:0000542)
Ints15, Adamtsl4, Alkbh1, Hsf4, Crim1, Ltbp2 (Lens Dislocation MP:0031428)
Fech, Hbb, Ppp1r15a, Slc40a1, Ahsp, Steap3, Tspan33 (Leptocytosis MP:0010175)
Gamt, Gal3st1, Slc12a6, Stac3, Nrg1, Ccn3, Drd2 (Limp Posture MP:0001506)
Phyh, Npc2, Acadl, Pex7, Abcg1, Npc1, Chd2 (Lipidosis MP:0008570)
Abcb4, Sec61a1, Amfr, Atp7b, Relb, Trp53 (Liver Cirrhosis MP:0003046)
Cebpa, Il6, Unc93b1, Hmox1, Ccr5, Fah, Faim, Relb (Liver Failure MP:0003326)
Socs2, F2r, Slc5a1, Sost, Ccn3, Esr2, Fgfr3 (Long Femur MP:0004348)
Nr4a3, Cst3, Tafa2, Dcx, Alg13, Cacng2, Prkab1, Plcb1 (Loss Of Hippocampal Neurons MP:0003240)
Bmp5, Odad2, Clec7a, Tulp4, Spp1, Ift27 (Lung Cyst MP:0004880)
Nrp2, Foxc2, Syk, Tie1, Kdr, Ptpn14 (Lymphatic Vessel Hyperplasia MP:0004106)
Ar, Dhh, Amhr2, Star, Amh, Fkbp4 (Male Pseudohermaphroditism MP:0002789)
Fgf7, Scd1, Zdhhc21, Tmem79, Liph, Pkp3 (Matted Coat MP:0003846)
Ednrb, Prrx1, Esrp1, Rspo2, Vax1, Mn1 (Maxillary Shelf Hypoplasia MP:0009898)
Zeb1, Pkdcc, Rere, Ihh, Sfn, Sox11 (Median Cleft Palate MP:0021208)
Ace2, Muc2, Apc, Vwf, Misp, Foxp3 (Melena MP:0003292)
Col2a1, Cyp51, Npr2, Col11a1, Gdf5, Nubp2 (Micromelia MP:0008736)
Arsb, Hey2, Idua, Ctsl, Pcnt, Fbn1 (Mitral Valve Regurgitation MP:0006045)
Scgn, Ddx19b, Trpm3, Zfp92, Lbx2, Pdk1 (Mortality/Aging MP:0010768)
Oca2, Ntrk1, a, Htr2c, Atp7a, Mcoln3, Tyr (Mottled Coat MP:0000421)
Ppp1cc, Dpy19l2, Prss50, DYNLT2, Cadm1, Gmcl1, Ing2, Cep78 (Multiflagellated Sperm MP:0009839)
Ski, Myog, Six1, Igf1, Pitx1, Samd4, Fgfrl1, Igf1r (Muscle Hypoplasia MP:0000734)
Clcn7, Ncor2, Stim1, Arid4a, Esr2, Gata1, MIR146A (Myelofibrosis MP:0011747)
Med1, Wt1, Pgap2, Casz1, Ep300, Kif3a, Tdg (Myocardium Hypoplasia MP:0010500)
Gtf2i, Slc10a7, Fgf9, KIAA0586, Gtf2ird1, TP53BP2 (Narrow Head MP:0003742)
Rere, Nosip, Prdm16, Twist2, Egfr, Mdga2, Tfap2a (Narrow Snout MP:0030191)
Grhpr, Slc26a1, Mocos, Slc3a1, Mocs2, Aprt, Slc2a9 (Nephrolithiasis MP:0002708)
Fgf8, Kcnt1, Tmem161b, Scn9a, Nes, Ephb2 (Nervous System Phenotype MP:0003631)
Atxn3, Grn, Vapb, Tpp1, Atp2b1, Tardbp (Neuronal Cytoplasmic Inclusions MP:0011975)
Atxn3, Psap, Fmr1, Htt, Hprt1, Atxn1, Atg5, Dync1h1 (Neuronal Intranuclear Inclusions MP:0004191)
Kcnh3, Ap3m2, Sox2, Kcnmb4, Otx1, Slc17a8, Elavl3 (Nonconvulsive Seizures MP:0000948)
Tprn, Ceacam16, Cdkn2d, Col11a2, Smpx, Usp53, Slc26a4 (Nonsyndromic Hearing Loss MP:0004749)
Notch1, THUMPD3-AS1, Shh, Stil, Rttn, T (Notochord Degeneration MP:0004712)

Collection: MGI Mammalian Phenotype Level 4 2024
